Paneth - distal, Intestine
Mus musculus, singleCellBase

Papers: Ketone body signaling mediates intestinal stem cell homeostasis and adaptation to diet
Tissue: Intestine

Markers, PMID 31442404 (5):
Defa21, Defa22, Nupr1, Defa20, Defa32
